# collagen type XIV trimer

Organism: Rattus norvegicus
Source: Gene Ontology annotations
Aspect: cellular component
Evidence codes: IEA electronic annotation

A collagen homotrimer of alpha1(XIV) chains; type XIV collagen triple helices may link sheet-forming or fibrillar collagens to other structures.

Genes annotated directly (1):
- Col14a1 (collagen type XIV alpha 1 chain): part of, IEA

Identifier: GO:0005596
Parent terms: is a FACIT collagen trimer
